wild-type (part 1 of 2)
Drosophila melanogaster, FlyBase phenotype annotations (phenotypic class, or the anatomical structure affected)

The canonical phenotype of a wild-type Drosophilid.

Identifier: FBcv:0000348
Parent terms: is a phenotypic class
Aspect: phenotypic class

Genes whose perturbation gives this phenotype (671):
- kn: kn<+m5> PMID:10068642; kn<+m5> PMID:10477305
- Cat: Cat<+t7> PMID:8349109
- Abl::Abelson\v-Abl: Abl::Abelson\v-Abl<+Tnv-abl> PMID:2175256
- shu: shu<otu.PM> PMID:10978289; shu<+t2.6> PMID:10978289
- spag: spag<+t4.5> PMID:9372188
- alphaTub84B (alpha-Tubulin at 84B): αTub84B<+t4.8> PMID:2498648
- msl-2: msl-2<SM53> PMID:9144292; msl-2<+t11.0> PMID:7588059; msl-2<+t6> PMID:9144292; 9 more
- Gbeta76C: Gβ76C<+tDa> PMID:8015606
- Faa: Faa<+tSE32> PMID:10976044
- babo (baboon): babo<+t12> PMID:9887103
- Src42A: Src42A<hs.PL> PMID:10075855; Src42A<Ubi-p63E.PL> PMID:9927462; Src42A<Ubi-p63E.PL> PMID:10075855
- mu2: mu2<+t8.5> PMID:10388821; mu2<+t10.3> PMID:10388821
- HnRNP-K: HnRNP-K<hs.PC> PMID:10523673
- inaC: inaC<+tSa> PMID:1962207; inaC<hs.PA> PMID:9651370
- asp: asp<+t19> PMID:9151690
- aos: aos<NTD2.sev> PMID:9461626; aos<hs.PSa> PMID:8026629; aos<sev.PF> PMID:7925030; 2 more
- Cds: Cds<Arr2.PH> PMID:7816135; Cds<+t10> PMID:7816135
- tub: tub<ptub462> PMID:9405646; tub<ptub462> PMID:8253071
- Pof (Painting of fourth): Pof<EP2285> PMID:11353870
- shg: shg<Ubi-p63E.sgGFP> PMID:11171319
- drl: drl<R193> PMID:7603568; drl<ap.ME4> PMID:11150355; drl<K371A.ap.ME4> PMID:11150355
- Adar: Adar<HD57> PMID:10966106
- jar: jar<Hsp83.PH> PMID:10588662; jar<C865> PMID:15454264
- pnut: pnut<+t10> PMID:8181057; pnut<hs.PN> PMID:8181057; pnut<+t10> PMID:10982405
- E(z): E(z)<+t8.8> PMID:11729158; E(z)<+t8.8> PMID:1458540; E(z)<+t8.8> PMID:7854314; 2 more
- bsk: bsk<+t10> PMID:8946916; bsk<+t5> PMID:8946916; bsk<+t10> PMID:10399915
- swa: swa<t528.11> PMID:3145902
- Jra: Jra<+t5.2> PMID:9224721
- E(lz)53: E(lz)53<1> PMID:8719770
- pho (pleiohomeotic): pho<lexA.αTub84B> PMID:11092813
- l(2)37Cb: l(2)37Cb<+t4.0> PMID:8647399; l(2)37Cb<+t6.6> PMID:8647399
- fw: fw<+t12.7> PMID:9006078
- piwi: piwi<5'Tag:MYC> PMID:10631171; piwi<+t6.8> PMID:9851978
- hay: hay<hs.P> PMID:1458540; hay<+t7.8> PMID:1458540; hay<+t7.8> PMID:8413234; 3 more
- Lar: Lar<GMR.Tag:SS(wg),Tag:HA> PMID:11683993
- fs(1)Yb: fs(1)Yb<hs.Tag:polyHis,Tag:FLAG> PMID:11463375; fs(1)Yb<t8.1> PMID:1986869
- cta: cta<Germ.Q303R> PMID:9435280; cta<Germ.R277H> PMID:9435280; cta<Germ.R277C> PMID:9435280
- arm: arm<S12.Tag:MYC> PMID:8794868; arm<+mWa> PMID:9425166; arm<S4.Tag:MYC> PMID:8794868; 3 more
- car: car<GMR.PS> PMID:10549280
- pan: pan<hs.PW> PMID:9118222
- norpA: norpA<hs.PS> PMID:9356510; norpA<ninaE.PM> PMID:9545241
- JIL-1: JIL-1<Hsp83.GFP> PMID:11371341
- Su(H): Su(H)<F> PMID:7813798; Su(H)<+t6.0> PMID:7813798; Su(H)<+t6.0> PMID:1617730; 2 more
- grk: grk<+t9> PMID:7691414
- pelo: pelo<+t15> PMID:7588080
- sif: sif<elav.PS> PMID:8999801; sif<elav.PS> PMID:10976048
- puc: puc<E69-A> PMID:15766749
- f (forked): f<+t13> PMID:8138155; f<tLa> PMID:10855506
- Cdk1: Cdk1<+t5.8> PMID:8223248; Cdk1<hs.PS> PMID:8223248
- Su(var)3-7: Su(var)3-7<+t6.5> PMID:2107402
- ana: ana<+t9.3> PMID:7916657; ana<+mEa> PMID:7916657
- E2f1: E2f1<hs.PS> PMID:8674433
- Rop: Rop<+t10.2> PMID:7789770; Rop<+t10.2> PMID:7917291
- dec: dec<ΔS456-E473> PMID:11729155; dec<+tWa> PMID:11729155
- w (white): w<Δ0> PMID:9335605; w<Δ493-47> PMID:9335605; w<Δ493> PMID:9335605; 21 more
- gd: gd<+t9.3> PMID:9618496
- ImpL2: ImpL2<+t5.2> PMID:8306886
- Arr2: Arr2<+tDa> PMID:8316831
- Sry-alpha: Sry-α<CH8> PMID:2166703; Sry-α<t3> PMID:2166703
- mth: mth<R3> PMID:12367510
- ovo: ovo<Δa> PMID:9510543; ovo<amk> PMID:10648246; ovo<OW10.0> PMID:1349870; 8 more
- disco: disco<+t22> PMID:1901262
- mei-9: mei-9<+tSa> PMID:8647398
- br: br<BRcore.NS.Z3.hs> PMID:9242423; br<BRcore.TNT.Q1.Z1.hs> PMID:9013928; br<BRcore.TNT.Q1.Z1.hs> PMID:9242423; 1 more
- ppl: ppl<+t10> PMID:10556053
- CrebB: CrebB<d.hs> PMID:10230797
- heca: heca<hs.PW> PMID:8575315
- E(lz)178: E(lz)178<1> PMID:8719770
- Nap1: Nap1<KG03959> PMID:14752009
- Lim1: Lim1<R10.6> PMID:11076760
- otk: otk<8> PMID:11604138; otk<2> PMID:11604138
- scu: scu<+t2.4> PMID:9585418
- ppan: ppan<+tPstI> PMID:10359593; ppan<+tEcoRI> PMID:10359593; ppan<+tXbaI> PMID:10359593
- ninaE: ninaE<Tag:polyHis> PMID:7957056; ninaE<Tag:Rho1D4> PMID:11087361; ninaE<+tOa> PMID:1534022; 1 more
- hkb: hkb<tBa> PMID:8208294
- Slbp: Slbp<+tSa> PMID:11157774
- Pen: Pen<k14401a> PMID:12435357; Pen<k14401a>
- mys: mys<tZa> PMID:9435290; mys<rDEA> PMID:8119134; mys<rYYF> PMID:8119134; 6 more
- stau: stau<ΔN.αTub67C.Tag:MYC> PMID:10716936; stau<+t16.3> PMID:1712672; stau<αTub67C.mGFP6> PMID:9637686
- Sec61beta (Sec61 beta subunit): Sec61β<Tub.PV> PMID:10564656
- U2af38: U2af38<U2af50.PR> PMID:8816800; U2af38<ΔRSGly> PMID:9531538; U2af38<+tgR10> PMID:10508611; 5 more
- cub: cub<+t3.9> PMID:8647399
- E(lz)174: E(lz)174<1> PMID:8719770
- sgg: sgg<hs.P> PMID:8385271; sgg<mR10> PMID:8467811; sgg<A.hs> PMID:1335365
- Stat92E: Stat92E<06346> (somatic clone) PMID:10479459; Stat92E<06346> (germline clone) PMID:11779460
- Ddx56 (DEAD-box helicase 56): Ddx56<+t11.6> PMID:9144213; Ddx56<+t4.8> PMID:9144213
- ChAT: ChAT<m3.3> PMID:7751926; ChAT<m3.3> PMID:28305993; ChAT<m3.3> PMID:1374460; 10 more
- jing: jing<hs.PL> PMID:11152631
- so: so<hs.PC> PMID:7910468; so<hs.PA> PMID:7896096
- Sod3: Sod3<ex158> PMID:25339624; Sod3<ex141> PMID:25339624
- rux: rux<+t6.0> PMID:8020091
- dl: dl<Hsp83.PG> PMID:1518806; dl<Hsp83.PG> PMID:8674707; dl<T290V> PMID:10072384; 6 more
- lush: lush<+tKa> PMID:11182097; lush<+tKa> PMID:9755202
- e(r): e(r)<+t6.2> PMID:7896098
- abs: abs<+t15.6> PMID:10704843; abs<+t10.8> PMID:10704843
- noi: noi<+t3.6> PMID:9528755
- Duox: Duox<Rev76> PMID:826447
- Dsp1: Dsp1<274> PMID:9883584
- dpp: dpp<99> PMID:7705627; dpp<102> PMID:7705627; dpp<dpp.674> PMID:7906203; 6 more
- mei-P26: mei-P26<+t13> PMID:10924472
- grau: grau<+tPPa> PMID:10683177; grau<+t13> PMID:10683177; grau<+tEEN> PMID:10683177; 1 more
- otu: otu<Tag:HA> PMID:10525184; otu<hs.PN> PMID:8536967; otu<+Δ1> PMID:1511891; 5 more
- Pi3K21B (Pi3K21B): Pi3K21B<+tgp60> PMID:10508611
- fz: fz<I.hs> PMID:7924994; fz<arm.EGFP> PMID:11239465
- Dipr: Dipr<+R7> PMID:6801435; Dipr<+R9> PMID:6801435; Dipr<+R4> PMID:6801435; 4 more
- ksr::tor: ksr::tor<K>M.hs.sev> PMID:8946910
- Npc1a: Npc1a<65A> PMID:16079224
- Kap-alpha3: Kap-α3<+t9> PMID:10882518
- Stip1 (Stress induced phosphoprotein 1): Stip1<+tgR10> PMID:10508611
- tko: tko<+t3.1> PMID:3117373; tko<25t-H85L.tTa> PMID:11560901; tko<+t4.0> PMID:3117373
- Ance: Ance<+t16.5> PMID:7547464
- bnk: bnk<+t2.8> PMID:8402919
- rasp: rasp<αTub84B.PC> PMID:11486055; rasp<+t17.7> PMID:11486055
- not: not<hs.PP> PMID:11182084; not<Tag:MYC> PMID:11182084
- disp: disp<αTub84B.PB> PMID:10619433
- cact: cact<S74A.S78A.αTub67C.lacZ> PMID:11532919; cact<Δ51.αTub67C.lacZ> PMID:11532919; cact<AA58> PMID:1794309; 6 more
- l(2)k10201: l(2)k10201<+tNN> PMID:8985246; l(2)k10201<+tNX> PMID:8985246
- tkv (thickveins): tkv<hs.PR> PMID:7697719; tkv<hs.PR> PMID:8756722; tkv<Ubi-p63E.PB> PMID:8044839; 2 more
- tsg: tsg<+t10.2> PMID:9618496; tsg<+t9.3> PMID:9618496
- btl: btl<N-14> PMID:9374395; btl<hs.PM> PMID:7671793; btl<hs.PM> PMID:8918892; 1 more
- Ubc7: Ubc7<t4.3> PMID:10880487
- Ace: Ace<+mFa> PMID:8730103; Ace<+mFa> PMID:1629220; Ace<TM.Tag:TM(HSV1-gC)> PMID:8730103
- Su(z)2: Su(z)2<Tag:MYC> PMID:9215556
- Fmr1: Fmr1<+t14> PMID:12086644
- Dscam1 (Down syndrome cell adhesion molecule 1): Dscam1<R87> PMID:16678102; Dscam1<R43> PMID:16678102
- hry: hry<hs.P1> PMID:2479541
- slbo: slbo<Xzip> PMID:7997882; slbo<VP16> PMID:7997882; slbo<hs.PM> PMID:11152631
- Irbp: Irbp<+t13> PMID:8608940; Irbp<+t8.8> PMID:8608940
- barr: barr<+tXa> PMID:11728459; barr<hs.PB> PMID:8978614
- Apc2: Apc2<+t7> PMID:11923210
- snf (sans fille): snf<ΔKPN> PMID:11557816; snf<E21D+ΔKPN> PMID:11557816; snf<+t5.5> PMID:9450931
- cype (cyclope): cype<+t3.8> PMID:11514451
- VAChT: VAChT<+mKa> PMID:10640324
- l(1)1Bk: l(1)1Bk<+t10> PMID:2503417
- Mkp3: Mkp3<11> PMID:12810595
- l(1)16Fb: l(1)16Fb<+t8.8> PMID:2440582
- ogre (optic ganglion reduced): ogre<+t12.5> PMID:1963867
- krz: krz<+t5.8> PMID:10880488; krz<+t12> PMID:10880488
- Mcm6 (Minichromosome maintenance 6): Mcm6<Ubi-p63E.Tag:FLAG> PMID:11854416
- mnd: mnd<hs.Tag:FLAG> PMID:10727855
- Galt: Galt<C2> PMID:20519569
- trx (trithorax): trx<+t34> PMID:1684714; trx<G4DBD.hs> PMID:11973279
- Ilk: Ilk<mGFP6> PMID:11238456; Ilk<K219M.mGFP6> PMID:11238456; Ilk<+t9> PMID:11238456; 1 more
- TfIIA-S: TfIIA-S<+t4> PMID:8557194
- Rok: Rok<αTub84B.PW> PMID:11301004
- fy: fy<+t3.2> PMID:9374400
- CG4287 (uncharacterized protein): CG4287<+tSb>
- crb (crumbs): crb<+t33> PMID:2344615
- Hsc70-4: Hsc70-4<+t14> PMID:10569241; Hsc70-4<+t14> PMID:11395008; Hsc70-4<+t14> PMID:10778857
- sisA: sisA<+t9.0> PMID:8370520; sisA<+t6.4> PMID:10790394; sisA<+t7.3> PMID:8370520
- lic: lic<Ubi-p63E.PS> PMID:10364162
- alph (alphabet): alph<S-331> PMID:11063697; alph<XS-88> PMID:11063697
- lds: lds<+tA> PMID:1916263
- sqh: sqh<+t3.0> PMID:1905980; sqh<+t3.0> PMID:8625837; sqh<A20.Tag:FLAG> PMID:9412474; 1 more
- Catsup: Catsup<+t6.9> PMID:8647399; Catsup<+t9.1> PMID:8647399
- tara (taranis): tara<EP508> PMID:11861561; tara<β.Ubi-p63E> PMID:11861561
- sesB: sesB<+t10.3> PMID:10511565
- wun: wun<+tNN> PMID:8985246
- Polr2I: Polr2I<+t5.3> PMID:1545824; Polr2I<+t5.3> PMID:7705625; Polr2I<tKa> PMID:8668153
- nonA: nonA<+tXhR11> PMID:8244005; nonA<hs.PR> PMID:8923298; nonA<+t11> PMID:11156995; 2 more
- msps: msps<+t12> PMID:10477755
- c(3)G: c(3)G<+tX203> PMID:11731477
- Met: Met<+tSt-H.hs> PMID:9826649; Met<hs.PA> PMID:9501163; Met<+tSt-H.hs> PMID:9501163
- Pgant35A: Pgant35A<+tGal>; Pgant35A<+tGal> PMID:10077620; Pgant35A<+tGal> PMID:10471707
- brat: brat<+t5.8> PMID:8647399
- Sin3A: Sin3A<26> PMID:11711432
- exd (extradenticle): exd<hs.PR2> PMID:8582279; exd<+t13> PMID:8104703; exd<hs.PR3> PMID:8582279; 1 more
- Tm2: Tm2<+tΔ-2500> PMID:8909542
- Ptp69D: Ptp69D<GMR.PG> PMID:10230791; Ptp69D<DA1.GMR.Tag:MYC> PMID:10230791; Ptp69D<GMR.Tag:SS(wg),Tag:HA> PMID:11683993; 2 more
- klar: klar<glrs.6.Tag:MYC> PMID:10556085
- Mlf: Mlf<EU2490> PMID:17121541
- Dap160: Dap160<EP2543> PMID:15631619
- p53: p53<R155H.GMR.Ex> PMID:10778859; p53<H159N.GMR.Ex> PMID:10778859
- ben: ben<+t6> PMID:8182464; ben<+t18> PMID:8182464; ben<+t35> PMID:8394720; 2 more
- Orc5: Orc5<+tPa> PMID:11290306
- tsr: tsr<+t6.4> PMID:8522587
- Hdc: Hdc<hs.P> PMID:9736639; Hdc<hs.P> PMID:8096176
- ph-d: ph-d<+tSa> PMID:7958995
- apt: apt<MT11> PMID:11438940
- mago: mago<GFP> PMID:9272960; mago<+t2.2> PMID:8026338; mago<Tag:MYC> PMID:9272960
- salm: salm<C20-sal26> PMID:7905822
- Ddc (Dopa decarboxylase): Ddc<+t7.5> PMID:3106149; Ddc<+tOa> PMID:8056304; Ddc<+4>; 2 more
- RfC4: RfC4<+t10.2> PMID:7789770
- wit: wit<+tSE9> PMID:10976044; wit<hs.PM> PMID:11856528; wit<Ubi-p63E.PM> PMID:11856528; 3 more
- spn-B: spn-B<+tR144E5.9> PMID:9732269; spn-B<+tRE5.9BE3.5> PMID:9732269
- Dhod: Dhod<+t5> PMID:8444342
- CycB3: CycB3<+t9> PMID:9851980
- ple: ple<+t8> PMID:8100577
- mof: mof<+t6.8> PMID:9155031; mof<+t10.8> PMID:9155031; mof<+t18> PMID:9155031
- Hk: Hk<17K-X194> PMID:7729592; Hk<17K-X194> PMID:7542775
- tim: tim<1082> PMID:11158307; tim<cHa> PMID:10707978; tim<1587> PMID:11158307; 1 more
- Rab14: Rab14<k08712> PMID:10471707
- l(1)10Bb: l(1)10Bb<+t6.4> PMID:8370520; l(1)10Bb<+t9.0> PMID:8370520; l(1)10Bb<+t12> PMID:8370520; 1 more
- snk: snk<+t13.5> PMID:11486795
- dia: dia<+t11> PMID:7821209
- egh: egh<+t7> PMID:7730406; egh<hs.PG> PMID:9012507; egh<+t7> PMID:9012507
- robo1: robo1<+t16> PMID:9458045
- gro: gro<+t10.4> PMID:1638995
- cg: cg<+t105> PMID:10976041; cg<+t104> PMID:10976041; cg<+t111> PMID:10976041; 2 more
- ush: ush<E2> PMID:18773887; ush<VE26> PMID:18773887; ush<VE25> PMID:18773887
- Fas2: Fas2<+mTM31.2> PMID:7479828
- Myb: Myb<+t15>; Myb<+t9.0>; Myb<+t6.7> PMID:9512517; 3 more
- N: N<80j9rvB> PMID:3918897; N<GV.4.hs> PMID:9604939; N<G99.PEST-.hs> PMID:9604939; 23 more
- si3: si3<1>
- hep: hep<hs.PG> PMID:8521475; hep<Ubi-p63E.PG> PMID:9312105; hep<Ubi-p63E.PG> PMID:8521475; 1 more
- al (aristaless): al<B38> PMID:8104704
- Cpn: Cpn<+t8> PMID:7828824
- mib2: mib2<+t9.1> PMID:8647399
- Rbp9: Rbp9<+t17.1> PMID:10082516
- lz: lz<GMR.PD> PMID:8675007
- zfh1: zfh1<hs.PL> PMID:9435286
- ru: ru<hs.PW> PMID:10887159
- Prosbeta6: Prosβ6<+t3.5> PMID:8415617
- Polr1D: Polr1D<+t6.8> PMID:8647399; Polr1D<+t4.6> PMID:8647399; Polr1D<+t5.0> PMID:8647399; 1 more
- Dsor1: Dsor1<+t9> PMID:7958887
- Galphao (G protein alpha subunit o): Gαo<P4>; Gαo<P1>; Gαo<P3>; 1 more
- Bgb (Big brother): Bgb<hs.PK> PMID:11526071
- Wee1: Wee1<+tPa> PMID:10790391
- RasGAP1: RasGAP1<sev.PP> PMID:10330487; RasGAP1<R786C.sev> PMID:10330487
- Syx1A: Syx1A<I212A> PMID:10433270; Syx1A<+t13> PMID:9728921; Syx1A<+t11> PMID:8978057; 4 more
- AsnRS: AsnRS<+t6.8> PMID:8647399; AsnRS<+t3.6> PMID:8647399; AsnRS<+t4.6> PMID:8647399
- mtd: mtd<hs.PS> PMID:10452850
- KCNQ (KCNQ potassium channel): KCNQ<97> PMID:17360457
- sv: sv<+mFa> PMID:9655816; sv<+mFa> PMID:9284046; sv<+m1> PMID:11051549; 5 more
- l(2)gl: l(2)gl<F311> PMID:10410900; l(2)gl<+tMa> PMID:2125557; l(2)gl<+t13.1> PMID:2830580; 4 more
- srl: srl<rev1> PMID:19910925
- lqf: lqf<+t19G> PMID:10725248
- Taf9: Taf9<+tSa> PMID:10207100
- ctp (cut up): ctp<e36> PMID:10208745
- mle (maleless): mle<+t10.5> PMID:9184214; mle<+t10.5> PMID:1653648; mle<+t10.5> PMID:8719771; 10 more
- Cdk7: Cdk7<S164A> PMID:11447116; Cdk7<T170A> PMID:11447116; Cdk7<+tLa> PMID:9450931; 1 more
- y: y<Δ0-101> PMID:9335605; y<Δ25-70> PMID:9335605; y<+mDCla> PMID:3123324; 17 more
- pum (pumilio): pum<PdL58A2> PMID:11454765
- Ets97D: Ets97D<+t5.4> PMID:8234259; Ets97D<+t5.4> PMID:8247539
- dome: dome<hs.PC> PMID:11825879
- Eip63E (Ecdysone-induced protein 63E): Eip63E<B1.hs> PMID:10772789
- su(w[a]): su(w<a>)<+t6.2> PMID:3039348; su(w<a>)<+t8.0> PMID:3039348
- par-1: par-1<EP899> PMID:10830165; par-1<N1S.αTub67C.GFP> PMID:10830165
- nej: nej<hs.PA> PMID:9109493
- Arl1: Arl1<+t2.5> PMID:7916308; Arl1<+t2.5> PMID:1901655; Arl1<+t10.8> PMID:7916308; 1 more
- chb: chb<+t14> PMID:10747094
- phyl: phyl<+t15> PMID:7859287
- pav: pav<+t10.5> PMID:9585508
- tws: tws<+tMa> PMID:8382567
- btd: btd<fl.S> PMID:10830964; btd<ΔS:T> PMID:10830964; btd<ΔN> PMID:10830964; 3 more
- ct: ct<+178> PMID:2157949; ct<+D> PMID:2157949
- elav: elav<Δ5'int> PMID:9755203; elav<339> PMID:9755203; elav<339> PMID:8582616; 10 more
- Rbf: Rbf<hs.PD> PMID:10022834; Rbf<hs.PD> PMID:10603353
- Psn: Psn<αTub84B.Tag:HA> PMID:11781576; Psn<hs.PG> PMID:10493744; Psn<+t9> PMID:10206647; 8 more
- Cam: Cam<hs.PN> PMID:9409836; Cam<hs.PDH> PMID:9363946; Cam<hs.PA> PMID:9725845
- corto: corto<t9> PMID:9463384
- Dhc64C: Dhc64C<+tDN17> PMID:7593168; Dhc64C<+tDN17> PMID:10564267; Dhc64C<+tDN17> PMID:9199367; 1 more
- sax: sax<+t8.9> PMID:8044837
- r: r<Su(b).cSa> PMID:10080891; r<cSa> PMID:10080891
- Ras85D (Ras oncogene at 85D): Ras85D<+t12> PMID:1934068; Ras85D<+t3.6> PMID:11290305; Ras85D<+t5.5> PMID:8978043; 1 more
- gig: gig<hs.PI> PMID:10052455
- hh: hh<P30> PMID:1394430
- trio: trio<αTub84B.Tag:MYC> PMID:10847683; trio<GMR.Tag:MYC> PMID:10847683; trio<BX4> PMID:10798395; 4 more
- sta: sta<+t4.4> PMID:7916731
- ptc (patched): ptc<hs.PI> PMID:1653906; ptc<hs.PSa> PMID:1653907; ptc<hs.PSa> PMID:8306973
- px: px<hs.PM> PMID:10556047
- wdn (wings down): wdn<+t6.1> PMID:1592256
- abd-A: abd-A<HCJ200> PMID:10952896; abd-A<HCJ32#2> PMID:10952896; abd-A<HCJ192B> PMID:10952896
- Mlc2: Mlc2<+tTa> PMID:7715706; Mlc2<+t5.9> PMID:1469046; Mlc2<+t3.4> PMID:1469046
- tor: tor<+t11.5> PMID:2927509; tor<+t11.5> PMID:9892666; tor<Y644F> PMID:9892666; 5 more
- 18w: 18w<Δ1-12> PMID:9321392
- BicD: BicD<GFP(S65T)> PMID:10825285
- ox: ox<hs.PF> PMID:11102369
- dare: dare<+tGF> PMID:10498693; dare<hs.PF> PMID:10498693
- qm (quemao): qm<rev69> PMID:9611212; qm<+t11.5> PMID:9611212; qm<rev39> PMID:9611212; 1 more
- DCTN6-p27: DCTN6-p27<+t3.8> PMID:8647399; DCTN6-p27<+t5.0> PMID:8647399; DCTN6-p27<+t6.8> PMID:8647399; 2 more
- par-6: par-6<+tPa> PMID:11146625
- Khc: Khc<+t7.5> PMID:8913751; Khc<+t7.5> PMID:1825937; Khc<+t7.5> PMID:10749933; 4 more
- CIAPIN1: CIAPIN1<+t6.8> PMID:10673509
- slmb: slmb<hs.PT> PMID:9693144; slmb<αTub84B.PJ> PMID:9461217
- htl (heartless): htl<E12> PMID:9187139
- RpL36: RpL36<+t10> PMID:2503417; RpL36<+t10> PMID:8849891
- PRL-1: PRL-1<EP311> PMID:10471707
- sina: sina<+t11> PMID:2146028
- Abl: Abl<+mTnabl> PMID:2502313; Abl<+mTnabl-ts> PMID:2175256; Abl<+mTnabl-lys> PMID:2175256; 5 more
- Hsf: Hsf<+t8> PMID:9171358
- Hsp60A: Hsp60A<+t15> PMID:27747423
- csw (corkscrew): csw<hs.PP> PMID:8948575; csw<Δtail.hs.2sev> PMID:9582352; csw<R137K.hs.2sev> PMID:9582352; 5 more
- Cdc37 (Cell division cycle 37): Cdc37<+t9.5> PMID:8020093; Cdc37<+t9.5> PMID:10102271; Cdc37<EHHS> PMID:10102271; 3 more
- sog: sog<+tS4> PMID:7617035
- neb: neb<Hsp26.PA> PMID:9230081
- Tak1: Tak1<+t15> PMID:11485985
- ry: ry<+t8.1> PMID:6289436
- ord: ord<+t6.3> PMID:8635478; ord<+t6.3> PMID:9832524; ord<+tD39> PMID:8635478; 2 more
- msl-3 (male-specific lethal 3): msl-3<+tE> PMID:7768187; msl-3<+tC> PMID:7768187; msl-3<+tD> PMID:7768187
- osk: osk<+t4.3> PMID:2070416; osk<M1L> PMID:9620852; osk<+t6.45> PMID:9620852; 1 more
- smg: smg<+t13.5> PMID:10488336; smg<ΔC> PMID:10488336
- l(2)37Bb: l(2)37Bb<+t8.7> PMID:8647399
- for: for<hs.T2> PMID:10493773
- stil: stil<+t11> PMID:9093851; stil<+t5.3> PMID:9093851
- sun: sun<+t11.6>
- Abl::Hsap\ABL1: Abl::Hsap\ABL1<+Tn1b> PMID:2175256
- fur: fur<1109> PMID:1653316; fur<d126> PMID:1653316; fur<h269> PMID:1653316; 1 more
- crn: crn<+tcos9> PMID:2985265; crn<+tXba15> PMID:2985265; crn<+tKpn13> PMID:2985265
- mei-S332: mei-S332<+t5.6> PMID:9832524; mei-S332<GFP> PMID:9832524; mei-S332<+t5.6> PMID:7585942; 1 more
- Sry-delta (Serendipity delta): Sry-δ<CH8> PMID:1516821; Sry-δ<CH2> PMID:1516821
- nullo: nullo<ΔP> PMID:11809829; nullo<ΔD> PMID:11809829; nullo<+t4.5> PMID:1378418; 2 more
- chm: chm<hs.PG> PMID:12007422
- fs(1)N: fs(1)N<+t8.9> PMID:11959840
- ena (enabled): ena<8PA> PMID:10220404; ena<tAa> PMID:10220404
- hook: hook<+t6.5> PMID:8647399; hook<hs.2sev> PMID:8682859; hook<hs.2sev> PMID:9927460; 1 more
- aub: aub<tMR-2> PMID:9927466; aub<tMR-1> PMID:11526087; aub<tMR-1> PMID:9927466; 2 more
- l(2)60A-M: l(2)60A-M<+t6.8> PMID:10353905
- sw (short wing): sw<+t11> PMID:11071907
- Cse1: Cse1<+16> PMID:11944946; Cse1<+tTa> PMID:11944946
- cact::Hsap\NFKBIA: cact::Hsap\NFKBIA<αTub67C.lacZ> PMID:11532919
- da: da<+tPa> PMID:8330537; da<hs.PSP> PMID:11731451; da<+t7> PMID:7918099
- fog: fog<hs.PM> PMID:9435280; fog<+t12.8> PMID:8137424; fog<+tAE> PMID:8137424
- gsb-n: gsb-n<hs.PZ> PMID:8026326
- jumu: jumu<hs.PS> PMID:10940625
- sgl: sgl<Ubi-p63E.PH> PMID:9272947
- Akt: Akt<hs.PS> PMID:9601646
- fl(2)d: fl(2)d<βTub56D.PP> PMID:10790389
- plu: plu<+t6.5> PMID:8313891; plu<hs.Tag:MYC> PMID:11044392; plu<+t3.8> PMID:8313891
- S(faf)86: S(faf)86<86> PMID:11102374
- flw: flw<Hsp26.PR> PMID:10712908
- Ubx: Ubx<HC71-1.FRT> PMID:10952896; Ubx<9.22> PMID:10952896; Ubx<HC179.FRT> PMID:10952896; 12 more
- z: z<+t5.8> PMID:2553529; z<CZ> PMID:8491196
- toy: toy<roo> PMID:10198632
- CanB: CanB<GMR.PS> PMID:12019233
- Scruffy: Scruffy<R10> PMID:9367427; Scruffy<R8> PMID:9367427; Scruffy<R5> PMID:9367427
- AGO1: AGO1<hs.PK> PMID:11318874
- ro: ro<+tHa> PMID:1974051; ro<+t6.8> PMID:1601302; ro<+tC6> PMID:7833288; 5 more
- tsl: tsl<tor.PF> PMID:9510028; tsl<00617e1> PMID:8276237; tsl<+t10> PMID:8276237
- btz: btz<rL203> PMID:11481346; btz<αTub67C.GFP> PMID:11481346; btz<+t7.3> PMID:11481346
